podosome
Macaca mulatta, Gene Ontology annotations

An actin-rich adhesion structure characterized by formation upon cell substrate contact and localization at the substrate-attached part of the cell, contain an F-actin-rich core surrounded by a ring structure containing proteins such as vinculin and talin, and have a diameter of 0.5 mm.

Identifier: GO:0002102
Parent terms: is a actin-based cell projection
Aspect: cellular component
Evidence codes: IBA biological aspect of ancestor; IEA electronic annotation

Genes annotated directly (4):
- LPXN (leupaxin): located in, IEA | is active in, IBA
- CD2AP (CD2 associated protein): is active in, IEA
- ASAP1 (ArfGAP with SH3 domain, ankyrin repeat and PH domain 1): is active in, IBA
- BIN2 (bridging integrator 2): is active in, IBA | located in, IEA

Genes annotated directly: located in, IEA (30):
- SH3GL1 (SH3 domain containing GRB2 like 1, endophilin A2)
- WDR1 (WD repeat domain 1)
- A0A5F7ZUN3
- DNM2 (dynamin 2)
- ADAM8 (ADAM metallopeptidase domain 8)
- DOCK5 (dedicator of cytokinesis 5)
- HNRNPK (heterogeneous nuclear ribonucleoprotein K)
- VCL (vinculin)
- UBE2D4 (ubiquitin conjugating enzyme E2 D4)
- VCAM1 (vascular cell adhesion molecule 1)
- SH3PXD2A (SH3 and PX domains 2A)
- PLEC (plectin)
- PTPN12 (protein tyrosine phosphatase non-receptor type 12)
- SCIN (scinderin)
- FSCN1 (fascin actin-bundling protein 1)
- FLII (FLII actin remodeling protein)
- SRC (SRC proto-oncogene, non-receptor tyrosine kinase)
- FERMT3 (FERM domain containing kindlin 3)
- DNM3 (dynamin 3)
- AFAP1L1 (actin filament associated protein 1 like 1)
- PALLD (palladin, cytoskeletal associated protein)
- DBNL (drebrin like)
- SH3PXD2B (SH3 and PX domains 2B)
- LOC695267 (supervillin)
- PHLDB2 (pleckstrin homology like domain family B member 2)
- CTTN (cortactin)
- KIF9 (kinesin family member 9)
- ARAP1 (ArfGAP with RhoGAP domain, ankyrin repeat and PH domain 1)
- ARHGEF2 (Rho/Rac guanine nucleotide exchange factor 2)
- AMOTL2 (angiomotin like 2)
